# DNA repair

Organism: Drosophila melanogaster
Source: Gene Ontology annotations
Aspect: biological process
Evidence codes: IBA biological aspect of ancestor; IDA direct assay; IEA electronic annotation; IGI genetic interaction; IMP mutant phenotype; ISS sequence or structural similarity; NAS non-traceable author statement; TAS traceable author statement

The process of restoring DNA after damage. Genomes are subject to damage by chemical and physical agents in the environment (e.g. UV and ionizing radiations, chemical mutagens, fungal and bacterial toxins, etc.) and by free radicals or alkylating agents endogenously generated in metabolism. DNA is also damaged because of errors during its replication. A variety of different DNA repair pathways have been reported that include direct reversal, base excision repair, nucleotide excision repair, photoreactivation, bypass, double-strand break repair pathway, and mismatch repair pathway.

Genes annotated directly (34):
- mus312 (mutagen-sensitive 312): involved in, IGI with Blm PMID:22022278; IEA
- Fancl (fancl): involved in, IMP PMID:16860002; IMP PMID:25205745; IBA
- spn-A (spindle A): involved in, IGI with Blm, mus81 PMID:22022278; IEA; ISS PMID:10908583
- nbs (nbs): involved in, IMP PMID:16648644; IEA
- Blm (Bloom syndrome helicase): involved in, IGI with Gen PMID:22022278; IMP PMID:25205745; IEA
- PolE1 (DNA polymerase epsilon subunit 1): involved in, IMP PMID:21898761; IEA
- Fancm (Fanconi anemia group M helicase): involved in, IMP PMID:25205745; IEA
- PolD3 (DNA polymerase delta subunit 3): involved in, IMP PMID:25826374
- spn-B (spindle B): involved in, NAS PMID:10449356; IEA; ISS PMID:10908583
- mus304 (mutagen-sensitive 304): involved in, IMP PMID:10733527; IBA
- tefu (telomere fusion): involved in, IMP PMID:16648644; IEA
- CG8142 (uncharacterized protein): involved in, IBA; IEA
- CkIalpha (Casein kinase Ialpha): involved in, IDA PMID:8832407
- Rad51D (Rad51 recombinase D): involved in, IEA; ISS PMID:10908583
- RfC4 (Replication factor C subunit 4): involved in, TAS PMID:8999859; IBA
- CG42374 (uncharacterized protein): involved in, IEA; IBA
- Nse4 (Non-SMC element 4): involved in, IEA; ISS; IBA
- mus81 (mus81): involved in, IGI with Blm PMID:22022278
- Gen (XPG-like endonuclease): involved in, IGI with Blm PMID:22022278; IMP PMID:22022278; IMP PMID:28369583
- RpS3 (Ribosomal protein S3): involved in, IDA PMID:8641296
- Fancd2 (Fancd2): involved in, IMP PMID:16860002; IEA
- RfC38 (Replication factor C 38kD subunit): involved in, IBA; IEA
- PNKP (Polynucleotide kinase 3'-phosphatase): involved in, IEA; ISS
- rad50 (rad50): involved in, IMP PMID:16648644; IEA
- Nse1 (Non-SMC element 1): involved in, IEA; ISS
- Ubc6 (Ubiquitin conjugating enzyme 6): involved in, IGI with SGD:S000003026 PMID:1902572; IBA; IEA
- flfl (falafel): involved in, IMP PMID:16085932
- Brca2 (BRCA2, DNA repair associated): involved in, IDA PMID:17822964; IEA
- Ino80 (INO80 complex subunit): involved in, IEA; IBA
- gkt (glaikit): involved in, IEA; ISS; IBA
- Rad17 (Rad17): involved in, IEA; IBA
- Spf45 (Spf45): involved in, IMP PMID:17154718
- Xrcc2 (X-ray repair cross complementing 2): involved in, IEA; ISS PMID:10908583
- Msh6 (Msh6): involved in, ISS PMID:10908583

Genes annotated directly: involved in, IBA (17):
pic, gpp, Ctf4, lds, CG43058, dgrn, Top3beta, RfC3, Top3alpha, tim, timeout, Mat1, Fen1, Rad1, CG10445, PolZ2, Marcal1

Genes annotated directly: involved in, IEA (36):
agt, DMAP1, DNAlig1, DNAlig3, DNAlig4, Ercc1, FANCI, Gnf1, Ku80, mei-9, mh, mms4, mus201, Nthl1, Ogg1, phr, Pif1, PolA1, PolD1, PolG1, PolH, PolI, PolZ1, Rad9, RecQ5,
Rev1, RPA1, RPA2, RPA3, Rrp1, Rtel1, slx1, spn-D, Ssl1, Tdg, Xpc

Genes annotated directly: involved in, ISS (7):
cerv, CG5181, MAGE, qjt, RecQ4, SMC5, SMC6

Further genes annotated to more specific terms (89):
Aptx, Arp8, Caf1-180, Cdc45, Cdk7, CG10694, CG11597, CG11986, CG13481, CG13690, CG14803, CG14983, CG17329, CG31807, CG33552, CG3448, CG42299, CG42300, CG42391, CG44085, CG6171, CG7457, CG8679, CG9062, corolla,
CtIP, CycG, CycH, Ddx1, Dna2, dpa, Etl1, Exd2, Gcna, hay, hdm, Hpf1, Hus1-like, Irbp, Irbp18, Mcm2, Mcm3, Mcm5, Mcm6, Mcm7, mei-218, mei-41, mei-W68, mio, Mlh1,
Mnn1, mre11, mrn, mu2, mus301, mus302, Nbr, Nipped-B, okr, Parp1, PCNA, PCNA2, Pms2, PolE2, PolQ, Polr2I, Pp4-19C, Psf2, Rad23, RpLP0, Sem1, Sld5, Smug, Snm1, spel1,
Sptz, Tctp, Tfb1, Tfb4, Tfb5, Tip60, tos, trem, vtd, WRNexo, Xpac, Xpd, XRCC1, Xrp1

Identifier: GO:0006281
Parent terms: is a DNA metabolic process; is a DNA damage response
Child terms with annotated genes: single strand break repair (4); recombinational repair (70); DNA synthesis involved in DNA repair (9); base-excision repair (14); nucleotide-excision repair (30); pyrimidine dimer repair (1); mismatch repair (12); double-strand break repair (100); DNA alkylation repair (1); interstrand cross-link repair (16); DNA replication proofreading (5); UV-damage excision repair (3); protein-DNA covalent cross-linking repair (3)
